Factor: VEZF1 (vascular endothelial zinc finger 1)
Organism: Homo sapiens
Source: ChIP-Atlas target genes
Method: ChIP-seq peaks within 1 kb of the transcription start site, averaged over public experiments; at most 1,000 genes are listed

Genes ranked by mean peak score (1000):
STOML2, RPGRIP1L, FTO, FAF2, KLHL25, DDX23, XPO6, KLF4, NUDT12, MTF2, MRFAP1, IFT52, MTPAP, VPS28, ENTPD6, RHOT2, EXOG, TMEM218, TMEM129, TACC3, GOSR2, SLC25A17, VPS37B, SLC35E1, STARD4,
SPG21, TAF6L, SPOPL, SETBP1, CELF1, SIK3, PRDX4, NCOA4, SRPRA, CNEP1R1, GPSM2, RPS6KB2, RPS26, RNF43, NAPA, CCDC86, DDX19B, AARS1, NBEAL2, ALAD, TTC17, RUNDC3A, NISCH, PPP2R5B, PANK3,
PRDX1, EIF2D, RRAGC, CYLD, FAM8A1, RHBDD2, CUL3, TRNAU1AP, ZMIZ2, POLR2J3, GNL3L, LPCAT3, MLST8, LINS1, ASB7, VIRMA, BCL2L2-PABPN1, BCL2L2, SELENOI, ADGRF3, PIK3CA, UBL3, PGAP6, TIPE1, GET1,
IDI1, POLR2J, ACTR3, PITPNB, SYCN, ZNF579, ZDHHC3, EXOSC7, SLC22A23, RDX, UBE2Q1, TSNAXIP1, RANBP10, PITHD1, SREBF2, DENND2B, TTBK2, SCAMP4, ADAT3, FOXO6, HDAC5, SRP14, ZNRF1, ZNF655, TRABD,
DPY19L4, LAMTOR3, ATP11A, ZMPSTE24, WIZ, TPR, ODR4, CREBBP, ZNF316, DBI, C2orf76, PIAS4, FBXW7, UQCR11, DNAJB12, EDC4, GRIPAP1, RAD21, EIF3J, WRNIP1, BSN, INTS4, WDR43, LARP1, LMAN2L,
ICMT, RPS6KA5, DGLUCY, ZSCAN20, MTCP1, CMC4, BRCC3, TOX4, RAB2B, KPNA2, OSBPL11, DNMT3B, COX5A, RAB1A, AFF4, CCAR1, ZDHHC20, ATG14, OGA, ZNF398, TFRC, ODC1, NAA40, IKZF5, ACADSB,
KLF6, ZNF223, TEX10, CETN3, AP1S1, RAB11A, ING3, SIL1, MARCHF7, NSFL1C, FNIP1, SCAF11, OSBPL9, IRF2, OTX1, LAP3, DORIP1, SAMD4B, ATXN7L2, C2orf69, ZNF248, MIS12, DERL2, SCAMP2, PRKAR2B,
ST3GAL2, GPKOW, EPC1, PSMD2, ASH1L, CAPN1, RAB5B, ARHGEF12, SIK2, GNAZ, FOXN2, AKT2, RPL6, PTPN11, RXRA, YIF1B, WDTC1, KCTD7, KEL, ATP5F1A, PHACTR2, FZD1, ADCK5, PDPK1, STMP1,
NAA60, ATP11C, UBE2N, PPP6R3, ZNF341, ERCC1, KDM4B, DDB2, POLK, CERT1, APBB2, ATF3, TMEM65, WSB1, E2F2, PRKN, PACRG, ATXN7L1, PDHX, LEMD2, APIP, GGA2, SLC2A3, LDHA, SMARCA4,
ATG4D, FAM193B, GMEB1, ZBTB21, UNK, MEX3A, LMNA, RABEP2, KRAS, TAF4, PODXL, DYNLL2, HLCS, AP2A1, EIF4H, ZNF384, LRFN4, LENG1, USP8, GEMIN8, PPIL4, RBX1, CNOT8, ILF3, SPPL3,
ZNF652, UHMK1, BRD10, BIRC6, DOCK11, SNX30, GRIN3B, TMEM245, INTS3, AP1G1, PUM2, MAX, C1orf74, USP14, GGA1, NFYC, UPF2, ACTR3B, LAMTOR1, TFE3, MBD3, MVD, REPIN1, KLHDC10, FKBP9,
DGKH, CLK4, KHSRP, AKIRIN1, BRD3OS, P4HB, KDM1A, MED13L, SFPQ, ZNF76, SLU7, TMEM198, KLHL12, CHPF, SERBP1, PCYOX1L, GIGYF1, KLC1, ZBTB42, SOCS5, ATP11B, SSR4, IDH3G, ENTREP3, THRAP3,
STRN3, AP4S1, TAOK1, TOP2B, FAM193A, LYSMD3, BMPR1A, JAGN1, PHF6, MORF4L1, SAMD4A, POLE3, C9orf43, RNF19A, HDHD5, ESYT2, SBNO1, PRRC2B, HIPK3, C2CD2, UTP4, DERPC, CHTF8, ODF2, UBE2L3,
NRAS, POMT2, GSTZ1, DMTF1, XIAP, ZNF740, CSAD, NIPA1, ABL2, HERC4, ZBTB40, USP32, ROM1, EML3, DENND1A, AGO2, MVB12A, ARAP1, UBE2V1, HMGN1, FOXP4, FMR1, ZNF318, STX16, TRIP6,
SYMPK, FOXA3, MAPK1IP1L, HCFC2, GLT8D2, IGF2R, YPEL4, THAP12, GVQW3, CAPZB, ANKRD28, EIF4A1, TMX2, MED19, PCBP2, NBN, RAB10, CAMK2G, HARBI1, ATG13, MTF1, RICTOR, SYP, BTBD1, ANP32E,
PPP3R1, PATZ1, BAIAP2, LYRM9, ELP1, ABITRAM, GIT1, MED9, KDM2A, SUN1, TRIM35, PTK2B, MAP4, ATP2B1, IKZF4, ABCB6, DR1, CZIB, SF3A1, CCDC157, MGRN1, PSMD8, CHRNB2, RMND1, DCPH1,
IRX5, LIMS1, TRIM3, GALNT2, SSBP2, QSOX1, HEATR6, ZNF672, ZSWIM4, TMEM186, PMM2, SPECC1L, PIP4P2, HNRNPUL1, PLAG1, CHCHD7, NME9, HSPG2, RING1, TMC6, STK32C, RFX5, LRRC27, PGAP2, HNRNPLL,
CBX8, CTNNB1, GSN, SCYL2, DEPDC4, CRTC1, SRXN1, MFN2, ZYG11B, GPR142, TAL1, MTSS2, TRAPPC9, LUC7L2, NFATC3, EIF4G3, KCNH2, CLIP2, BRAF, SEC14L1, GHITM, MLLT1, INKA2, DDX20, CYB5R1,
KDM3B, GOLGA1, ZC3H7A, UHRF1, SEC22C, NKTR, CCDC88A, XKR9, LACTB2, GAN, AGPAT1, ACTN1, FAM78B, RBMXL1, KYAT3, METTL27, SLC41A1, ATP5MC1, SOD2, VWA7, CREBRF, PTPN4, FCHO2, CUTA, IL4I1,
PRRC2A, ZFP30, ATP7A, STAU1, GSR, GABPA, ATP5PF, ATF1, ZNF16, TNKS, ATF2, B3GALNT2, RIPOR3, ZBTB4, POLR2A, XRCC2, BCL2L1, HSP90B1, MATCAP2, ANLN, RAPGEF2, HGS, ARL16, PSMA4, GRAMD1A,
CCNF, ATP13A3, PRKD3, PPM1D, MAN1C1, ZBTB37, MSI2, AHCYL2, ABLIM2, RABAC1, HEY2, ASXL2, EPB41, ARHGEF18, PDS5A, CPSF6, SCN9A, CAPZA2, QTMAN, CCDC138, GTF2IRD2, ELAPOR2, DPH5, TMEM127, CIAO1,
SIRT1, MICU1, POLD4, STRN4, FKRP, CAMSAP2, YWHAG, GMEB2, YWHAQ, EP400, ABI1, ZNF296, RASA4B, GEMIN7, CCDC83, CLDN12, CDK4, C1orf159, ERICH2, ECI1, KIAA1958, HSDL2-AS1, TPK1, ZNF180, GPANK1,
CSNK2B, ATXN1L, CENPB, CDC25B, DCAF7, SRCAP, LOC730183, COLEC11, CAMSAP1, HDAC1, AHCYL1, HAPSTR1, PPP1R15B, EFCAB14, LARP4B, RBFOX2, ZNF335, TBC1D17, AKT1S1, ZBTB18, SLC29A2, DSG2, NDUFV2, FNBP1L, BCORL1,
PRKDC, MCM4, RCOR1, GTF2IRD2B, ZNF284, NUDT18, SRRM2, LMBRD1, ECI2, CLPX, ABTB1, AKAP8, SNRNP25, POLR3K, HOMER3, PHC3, RTL8A, RAB28, OSBPL3, ZNF24, CDK5RAP3, RCAN1, KMT2A, RAB40B, LSM5,
AVL9, GPD1L, MOCS1, KDM6A, CRB1, FOXJ3, HOXB9, ZDHHC17, ORAI2, SS18L1, PSMA7, C21orf91, ADAM10, TWSG1, SENP2, PANK4, MON1B, C8orf76, HSPA8, TMEM181, SPDYE14, SPDYE10, SH3GL1, USF3, PITX1,
MNX1, SPMIP4, VEZF1, VAV1, BTBD9, ZNF280D, NFXL1, MAP3K3, TMEM63B, MRPL14, FARSA, ZDHHC5, ST3GAL4, TRIM24, TP53BP1, PGRMC2, ZNFX1, SF3B5, TUBB2A, TENT2, SPEN, KLHL32, CLIC4, TLK2, ASAP3,
TRMT61A, C1orf174, LTN1, GTF2A1, ZNF512B, CAMTA2, NR4A1, SLC30A1, PXN, IFT88, TLN1, CREB3, APC, STK40, LSS, LRCH4, FBXO24, LBR, RAC1, FNDC3B, YES1, RBCK1, DHDDS, TGFB1, LRP5,
TPT1, RANBP6, MYLIP, METAP1, OVCA2, RBM15, TMED3, PPP3CB, BANP, N4BP3, GNA11, GLTP, USP35, KCTD21, DPF1, H4C8, POLR2J2, SERTAD3, SRSF2, MFSD11, USP22, LMNB1, HELB, FAM168A, TBCK,
AIMP1, RGPD2, RGPD1, ILRUN, CHCHD2, MZT2A, MYPOP, HSDL2, XPO7, KIF16B, CCDC12, ANAPC4, NAMPT, SECISBP2L, TRMT10B, TNRC6A, PSMC3, FBXL19, PDCD6, PTGR3, USP37, EIF4ENIF1, CNOT9, EHD2, MUL1,
MAPKAPK3, NR2C2, MED25, TNK2, PLEKHH3, SUMO2, MTRNR2L2, SLC35B2, MTRNR2L9, SNX25, MITF, CFAP97, CYRIB, SOX5, SMPD4, MZT2B, SETX, ERO1B, S1PR2, PRKAR1B, UBE2K, CSNK2A1, ARPP19, FAM149B1, ECD,
KIF1B, DUSP1, SLC8A2, UBE2J2, IRF2BPL, RUVBL2, GYS1, COTL1, RNF130, CIZ1, BCAP29, NAB1, REEP5, ATP8A1, UBXN11, SUZ12, INO80, ELF4, CCDC71L, FSD1L, TXN, RUFY1, SAP30L, CSHL1, RPS6KA2,
PCMT1, GGPS1, ARID4B, MIER2, GBE1, ZNF800, USP45, SLC39A13, PGM2L1, MTRNR2L8, SMUG1, FADS3, CYTH1, FOXD2, NEDD8-MDP1, NEDD8, GMPR2, EIF2S1, ATP6V1D, USP25, UBR2, EPB41L2, SP8, MGAT1, JUNB,
PRR19, PAFAH1B3, MEIS2, FNDC3A, MILR1, PAK2, FCHO1, PAN3, KLHL21, ZNF787, SARS1, RPS6KA1, KDM2B, ZHX3, ZFAND2B, PUSL1, ACAP3, HIGD1A, FOS, TBXAS1, SMAD5, NTAN1, HIPK2, ZMYM2, MIGA1,
UBA52, SIRT3, PSMD13, PIGU, MCUR1, WT1, WASL, ZNF628, SREBF1, VPS54, ZNF514, SAMD1, EPC2, TTLL6, USP34, CHMP4B, TPM4, NHLRC4, ARHGEF11, HGSNAT, TMED4, RRP8, PIK3R3, ILK, TRMT2A,
RANBP1, RAB8B, TMPPE, GLB1, FAM222B, CD63, IRS2, GPAT4, PCYT2, PPP4R4, BZW1, LDAH, UBE2I, ZNF746, OTUB1, NUTF2, INTS9, HMBOX1, CENPT, FUNDC2, NCDN, LRP2BP, KIAA0319L, GDF15, DYRK1A,
ANKRD37, COIL, SVBP, PTPN9, ERMAP, RASSF7, LMNTD2, STK35, SMAP1, SMG7, SERPINB1, FBXO11, PPP2R1A, POU6F1, BPTF, RHEB, MYCL, EIF4E, LIN9, BTRC, RABGAP1L, IGBP1, FDXACB1, CFAP68, PBX2,
NIBAN2, DNAJC27, CTSH, TMCC2, TM2D2, MAPK8IP1, ADAM9, TXNIP, OSBPL8, PPP1R11, MAPK15, NUCKS1, HTR5A, C9orf85, ABHD17B, ZNF641, TRNP1, NUDT4, ANXA2, PRPF40A, ARL6IP6, RIMOC1, ZNF664-RFLNA, ZNF664, GNAS,
CCDC92, RBM10, NDUFB11, CPEB1, C19orf33, RAB14, PTPN23, HSPA1L, HSPA1A, FAM3C, TUBA4B, TUBA4A, SHCBP1, PSAP, ITGA5, SMPD1, SGK1, PRMT1, RAB8A, TCF19, CCHCR1, TTC3, THAP7, PIGP, HBP1,
C1QL4, ZNF524, SOCS3, FIZ1, ECE1, RANGAP1, ADD1, MMGT1, TSNARE1, TEN1, ACOX1, PRDM4, NAA10, FHL3, ATP6V1F, GRSF1, ITPR1, THBS3, MTX1, PNO1, PDP1, SDHA, CCDC127, ZNF211, ORC4,
MBD5, FBXO7, ZNF592, PIM1, BRD7, STMN1, PHF1, ZFYVE28, CFAP99, TBCEL-TECTA, TBCEL, NFE2L2, HOXC6, HOXC4, TMEM263, SLC25A29, PURB, AZIN1, CXCL2, HLTF, CMIP, LSM14B, ESR2, TESMIN, LOXL3
